RPL5
Homo sapiens, miEAA, miRTarBase mature

microRNAs (14):
hsa-miR-100-5p, hsa-miR-1206, hsa-miR-16-5p, hsa-miR-182-5p, hsa-miR-186-5p, hsa-miR-3200-5p, hsa-miR-328-3p, hsa-miR-4766-5p, hsa-miR-4795-3p, hsa-miR-484, hsa-miR-548c-3p, hsa-miR-615-3p, hsa-miR-6853-3p, hsa-miR-93-3p
